delta7-sterol 5(6)-desaturase activity
Aspergillus nidulans FGSC A4, Gene Ontology annotations

Catalysis of the reaction: a Delta(7)-sterol + 2 Fe(II)-[cytochrome b5] + O2 + 2 H+ = a Delta(5),Delta(7)-sterol + 2 Fe(III)-[cytochrome b5] + 2 H2O.

Identifier: GO:0050046
Synonyms: lathosterol oxidase activity
Parent terms: is a sterol desaturase activity
Aspect: molecular function
Evidence codes: IBA biological aspect of ancestor

Genes annotated directly (2):
- ANIA_03638 (sterol desaturase family protein): enables, IBA
- ANIA_06506 (sterol desaturase family protein): enables, IBA
